SUDHL6
Homo sapiens, Enrichr library ARCHS4 Cell-lines

Set type: genes most highly and specifically expressed in a cell line or tissue across uniformly processed public RNA-seq samples
Resource: http://amp.pharm.mssm.edu/archs4

Genes (2395):
HUS1B, RPL3P7, RPL32P28, ACTG1P19, LLPHP2, AMY2A, EEF1A1P33, RPL29P7, NTNG1, BEST4, TPSAB1, RPL13AP6, FAM222A, GAPDHP63, SNX29P2, GOLM2P1, FDPSP8, POLM, B3GNT7, CNN2P1, RPL5P35, HSP90AB2P, MORF4L1P5, MAP4K1, RPL29P30,
RPS4XP6, NPIPB15, ZNF718, PLEK, SPDYE1, EIF2AK3, HMGB1P21, RPSAP4, ALDOAP1, CAB39L, HMGB1P20, HSPA8P1, SNX22, AIF1, TLR6, EMB, NPM1P25, CLECL1, RPL7P52, HMGN2P20, CLDN23, GCNA, LINC00265-2P, FOLR2, HLA-DMB,
RPL7P11, RPL23AP65, CXXC1, NUP210P1, RPL17P50, RPS27AP2, PPIAL4D, PTPN7, FMNL1, SLX4, RPL5P3, RPS3P6, RGS2, SYNDIG1L, FNDC1, DAXX, RPL29P28, ABLIM2, RPS3AP47, ZNF837, ZNF177, DUX4L27, SINHCAFP1, XPOTP1, ADPRH,
RPS2P1, RPSAP19, PRKCB, RSL24D1P9, LDHAL6B, LRRC19, RPS23P7, NUS1P2, TMC8, FOXD4L1, STAT6, ALDH5A1, RELL2, CHKB-CPT1B, PHACTR2P1, RPS3AP43, RPL12P25, RPL12P35, IL4I1, SERINC5, TRPC7, TFEB, ATE1OSP, ATP5F1AP3, ICOSLG,
ZNF285BP, SLC7A5P1, FFAR1, VPREB3, RPL17P33, CSF2RB, HLA-DRB1, GMIP, EEF1GP3, KANK1, HNRNPA3P13, FOXO3B, RPL9P18, HLA-DRA, PARP1P1, PDE6B, GLYATL1P4, BFSP2, TNFRSF13B, ZFP69B, THSD7B, DMD, KCNAB2, FCGR2B, RGS13,
ZNF93, POPDC2, CHRNE, HSPA8P9, BTLA, RPL6P2, KATNAL2, DUX4L50, HSP90AA6P, TPT1P14, SKOR1, MSH4, RPS3AP4, EEF1A1P22, PPIAP32, MTCO1P18, AICDA, ANKRD61, DENND1C, SIT1, ZNF117, RPSAP32, MOB3A, TREML3P, ARMC12,
TIAM1, NLRC4, CYP4F35P, ZNF726, XAGE5, S100Z, TTC24, RPSAP12, RPL9P29, LRTM3, OR5B21, HMGN1P38, YBX1P4, STK10, CNTF, NCF1C, SLAMF7, PLEKHA2, RPL5P25, GLRXP3, RPL7AP58, APOBEC3D, PI16, OR2C1, RPL23AP41,
RPSAP66, MAB21L1, SHOX2, TTC9, ABR, TEKT5, VAMP1, RPL13AP23, NTF6A, ZSCAN12P1, IFFO1, SIRT4, HNRNPA1P13, MUC20P1, LMO4, TBC1D3K, ATP5MC2P3, SH3BP1, IGLC1, SLAMF6, RPS6P25, RPS18P13, RPS2P7, RASAL1, CCL3,
PPIAL4A, ZNF540, RIPK3, SOWAHD, SLAMF1, RPL7P56, TRIM38, HSP90AB7P, BACH2, RPL13AP7, P2RY10, PSD4, IFI16, RPS4XP18, ZNF682, USP51, ALOX5AP, KMO, NEK6, HORMAD2, HNRNPA1P47, BANK1, GNA13, HNRNPA1P67, ARHGAP24,
CAMK1D, MZB1, RPS12P21, RPL17P49, ZNF602P, PJVK, GPC2, EBF1, IRF8, TPT1P9, ALDOAP2, CELF2, CPNE5, PNLIPP1, PLA2G10, RPS2P6, ARPC4-TTLL3, RASGRP3, EGR2, RPL35P2, CYTH4, PPIAP14, RRAGD, RPLP0P6, UPK3BL1,
PRDM2, ELOA2, DRC5, CD84, RPS3AP22, LCT, CXXC4, TSACC, ZNF844, CHIT1, RPL36AP26, LY6G5C, PIK3AP1, ZKSCAN7, IL9RP3, SMG1P6, FNDC9, HSPA9P1, HCG4P8, ATP5F1EP2, RPS7P7, IRF7, SP140, PPIAP26, OR7E106P,
RPL5P27, CLDN20, GATM, ESRRAP1, KCNK10, EIF4A1P9, RPS3AP44, ZKSCAN4, ACTG1P12, FCRL2, GPR152, GPER1, PTPRC, THAP8, NAMPTP1, SERPINB9, GTF2IRD2P1, FAM209B, EPS15L1, CDRT15, PYY, POU2AF1, ASNSP4, SAMD7, EDEM1,
CNR1, GH1, ARMC10P1, RPL7AP14, PTPRCAP, SOBP, CUX2, CTAGE11P, TBX21, SPECC1L-ADORA2A, TEX35, RAB39B, CRYZP1, BMS1P15, PRDX2P1, RNASE10, CNTRL, BDP1P, RPS10P27, RPS17P8, ADCY10P1, RPL12P10, CNTD1, UMODL1, RPL21P67,
CLEC17A, PPY, TNFSF8, HNRNPKP3, MIA-RAB4B, AK4P1, GAPDHP69, SCN4A, RPL12P33, BEX5, IRF4, BTF3P13, ATP6V1G3, GAPDHP31, UBE2L5, ZMAT1, EEF1A1P2, TREX2, KCNN3, RPL6P21, IL24, POLR2J4, ALLC, ACTG1P10, HLA-DRB2,
THAP12P7, RPL7P13, DND1, RPL18AP8, GYG1P3, RPS11P5, RPS7P15, CXADRP2, ACSL5, CEACAM8, UCHL1, PRKXP1, HMGN1P35, ACTG1P14, EEF1A1P26, SATL1, ZNF513, GRK6P1, PROZ, RPS3AP40, RPL12P12, SUSD3, RPS12P5, PRKCA, UNC93B4,
TREX1, TMEM156, CACNB1, HSPA8P8, ARPP21, TPT1P1, PKHD1L1, PPIAP10, FLG, SEMA4A, MYBL1, RPL9P31, HNRNPA1P12, BLNK, PPP1R2P2, BORCS8-MEF2B, SPDYE17, MTND5P12, SLC9A3P3, ZNF826P, KRT8P33, CYTH1, DENND2D, ACTL10, RUNX3,
LRRC32, NONOP2, PTGES3P4, OAS1, HLA-DPB1, GRAP, TMEM154, NUAK2, SNAPC5P1, CCL17, SPON1, UBE2NL, MTCO1P53, NIFKP8, RSL24D1P11, AP5Z1, ELOCP21, LAT2, RPL18AP3, RPSAP45, NIPA2P1, TCL1A, BIK, RGS18, TESK2,
PANO1, ITPKB, LDHBP1, CTRL, HMGN2P17, TNFRSF17, MPRIPP1, DTNBP1, ELK2AP, HLA-DRB8, CATSPER3, BATF, ZBTB49, TNFSF9, RPL29P12, TAS1R3, SPDYE2, RPL7P8, BTBD6P1, PABPC1P2, EEF1A1P38, RPL23AP69, IL9R, RPL7P53, ARHGAP30,
SH2D3C, RAB42P1, RCBTB2, DLL1, TIGIT, SRGAP2D, CDK7P1, STXBP5L, KCNJ11, OVGP1, ASTL, ICAM3, RPL5P33, GTF2IRD1P1, ZC2HC1B, CD79A, USP49, RPL23AP28, HNRNPCL1, DLL3, RPS20P14, RNF103-CHMP3, PKD1L1, OVCH1, SULT1A2,
MATN1, HNRNPA1P20, SUMO2P15, NFATC2, LPIN1, PEBP1P3, RPL10AP2, MROH8, WARS1P1, ZNF287, NT5M, PFN1P11, RCSD1, NELL2, IRAG2, ZPBP, IL16, ZNF439, RAB30, RPL7P12, SULT1A3, KLHL10, DTX4, FXYD7, LRRK2,
PXK, SIGLEC16, ICAM2, AFF3, GTSF1L, BTK, ABHD17AP1, ATP8A2P2, EEF1GP7, CCL3L3, SOCS1, RPS10P28, PIK3IP1, MRPS18AP1, BIN2, IL10RA, ENPP5, DNAJA1P2, SELPLG, YWHAZP2, ABHD3, CASR, MEF2B, MOXD1, RPL7P58,
GAPDHP62, AGAP12P, FCGBP, PIGHP1, DNHD1, AUTS2, TMA16P1, GPR18, RPL17P26, WEE2, GAPDHP66, EEF1GP8, SLC6A16, JAML, LPXN, CES4A, SYK, ARRDC2, UPF3AP2, RHOBTB2, ADAM29, RPL17P41, PCDHGC4, RPSAP49, ILDR2,
ACTG1P4, FFAR3, CCDC69, SPATA25, ZC3H12D, ATP13A4, AMDHD1, HAUS6P3, ERICH6, RPL17P25, RPL23AP3, RPL7P27, RASAL3, FAM181A, RPS4XP14, SLC15A2, RPS10P20, GPR31, ARHGAP9, PUDPP2, DEF6, CPLX3, EGR4, KCNQ5, TRAC,
RPL4P4, ZNF890P, CABP1, GAPDHP41, R3HDM2P2, HLA-DRB6, UNC5CL, CILP2, IGLV1-51, GPR65, DPRXP4, FGD3, BEND4, FAM107B, SYVN1, TLR10, PPIAP13, GAPT, FNBP1, TRIB2, LAP3P2, RNF39, SLC25A1P5, DEPTOR, RPS20P1,
B3GALT4, RPL23AP64, MYO1G, HMGA1P5, CFAP126, HCLS1, FNDC8, RPSAP42, IMPDH1P6, UCP3, FABP6, GOT2P3, RPS8P3, FAM220CP, TMEM151B, PRKRIP1, PCDHGA7, DNASE1, CYCSP20, MTRNR2L3, CCR6, TPT1P6, RPL23AP48, TPM3P8, PCDHGB7,
CD1A, RPL5P15, PLEKHF2, RPL7P50, FAM9C, SLC15A3, HIVEP3, PMS2P7, RPSAP57, KCNIP2, RPL23AP96, RPS7P1, EIF4BP6, CAMP, RPSAP8, BCL6, NCR3LG1, RRN3P1, TRAV36DV7, MTCO2P12, CCDC197, TMEM38A, FCHO1, RPS7P5, IGLV3-1,
CCM2, PCED1B, TUBA8, RINL, OR13A1, MTND4P12, GLUD1P3, LPAR2, SNX19P2, BNIP3P22, HCG27, HMGA1P2, EEF1A1P19, STK17B, IFITM5, LMO2, RPL3P10, RPS10P2, GTF2IP14, PYY2, POM121B, RPL7P38, EEF1A1P13, CLDN15, IL2RA,
GMCL2, KLK14, TUBBP8, STRBP, RPSAP9, CLDN14, ANKRD20A18P, FERMT3, DDN, HOXA7, H3P16, SPNS3, MFHAS1, TRIM74, SLX1A, HNRNPA1P66, RPL6P25, EEF1A1P17, RPL21P8, EEF1B2P2, FANCD2P2, TFEC, BAK1P2, BASP1, IZUMO4,
RFTN1, ITGAL, EIF4EBP3, RPL18P11, FKBP5, HLA-DQB2, SLC7A7, ADA, BIRC3, PVRIG2P, SUPT16HP1, ZNF705EP, COL24A1, HLA-DRB5, CYB561A3, RPS4XP7, VN1R85P, GFI1, RPL32P31, IDI2, ERMN, GLYATL1B, RPS4XP3, HNRNPA1P36, PPP1R3F,
TRBC2, RPL10P5, DLK2, TEX22, URGCP-MRPS24, KREMEN2, LRRC10, EEF1A1P15, RPL24P2, CD86, ZNF80, RPL12P37, SDHAP3, HSH2D, VN1R51P, SPDYE10, LRRC39, RPSAP17, EIF1AXP1, MED12L, ZNF625-ZNF20, MEGF11, PPP1R14BP3, RPS17P2, AGER,
RPSAP76, IGLV1-50, PCDH9, LY86, CCL4L2, LDHAP3, ERVV-1, RPL23AP18, LYG1, ZFP64P1, HNRNPA1P38, CRHR2, RPSAP74, SAP25, RPL12P21, RPL13AP20, RPS2P32, TBC1D26, RPL13AP2, STAG3L1, BCLAF1P1, RPL23P10, ARHGDIB, PTPN22, FLI1,
WASH4P, NAP1L1P1, RPL7P48, HSP90AA4P, HMGB1P18, SPACA1, AMY2B, CNKSR2, BORCS6, RAC1P2, PLGLB2, NACA2, BATF3, TBC1D27P, BMP3, ATP6V1G1P2, FAM24B, RRAS2, RAB9B, PARM1, LCK, ZNF860, GAPDHP40, CBLB, MYO1E,
ZNF341, XRCC6P2, PRELID1P1, TEN1-CDK3, ATP5MF-PTCD1, RPL23AP55, CD200R1, ZC3H11B, TRIM34, SPDYE18, SETDB2, TUBA4B, NPIPB9, NIBAN3, OR7E26P, DNAH1, PABPN1L, OR7E37P, RPL38P4, RSPH1, PRDM15, RPL4P3, AFF2, POU5F1, CD70,
RPS3AP5, ZNF763, ST8SIA4, DLGAP3, SEPHS1P1, SOAT2, PBX2P1, GET1P1, RPL23AP89, GOLGA8S, TRIM26, RPSAP70, ASB2, SPIB, PKD1L3, RPS6P16, RPL18AP2, LAPTM5, MYH3, FOXD4, OR56B1, TEX21P, ARHGAP45, IFNLR1, MGAT3,
LINGO3, RPL7P59, RPL3P5, IFI30, CNTNAP3P1, RNGTT, RPS23P9, TRIM60P18, NLRP11, RPS6P22, MARK2P9, PCOTH, H2BW2, ARHGAP25, RPL23AP75, CHRNA6, RPL10AP1, SNRPFP1, MORF4, STOX1, LMAN1L, RPSAP54, RPL15P21, OACYLP, EIF4A2P3,
SPCS2P1, BNIP3P17, ASPRV1, FCMR, CD37, TLR1, TBCC, HLA-DRB4, ENPP3, PRTG, PHYHD1, RPL3P1, RPS7P4, HRK, SLC36A3, TRGV4, ZNF711, RPL23AP94, TCAP, MX2, MYCT1, RPL23AP27, PABPC3, BGLAP, RPSAP11,
GOLGA8DP, RPL21P66, GPR146, RGL4, RPSAP10, JAKMIP2, GPR19, EEF1A1P34, RPL36A-HNRNPH2, RPL23AP83, RPL37P3, RBAK-RBAKDN, RPL7P36, LHX3, RPL18AP16, LDHAP4, FAM74A4, MS4A14, ZNF736, BASP1P1, ST13P13, TMA16P2, OR6L2P, RASL11A, RESF1,
SNRPGP2, RPS4XP15, TCEA1P2, PILRB, RPS4XP21, RPL17P22, LDLRAD4, HVCN1, BRD7P5, CRB2, RPS10P14, CROCCP1, HLA-DQB1, RPL13P6, PABPC1P10, AKNA, SLC60A1, ZNF878, RPL4P2, CBLN3, TEC, P2RY8, GUCY2GP, MBLAC1, TEKT4,
PDZRN3, RPS15AP36, EPHA10, SPDYE4, CCL3L1, LTB, KRT17P8, GAPDHP58, PM20D1, BTNL2, ZNF501, EEF1GP2, PKMP4, CIITA, SETP1, EEF1A1P1, SLC25A5P1, PAX5, IL17F, LYN, EEF1A1P42, RPL21P119, BNIP3P24, OR7E7P, EEF1DP4,
ASS1P12, NOTUM, EIF2S2P4, TUBBP2, SPNS2, ZNF582, CRIP3, PEDS1-UBE2V1, ANKRD37, DUX4L17, YWHAZP6, SLC10A2, PRPS1P2, PHTF2, PFN1P1, NT5C3AP1, SLC37A1, ZNF626, RPS8P10, IZUMO2, PARP4P2, LRRC37A9P, AK2P2, RPS17P14, NAPSA,
CERS3, TPTE2P5, YWHAEP7, PILRA, NUGGC, ACTA1, RPL18AP7, OVOL3, KHDC1L, RPL21P129, ZPBP2, HNRNPA1P11, RPL7P61, CD1D, SPDYE12, IPO5P1, SOX30, DRC10, EFCAB5, HLA-DQA2, CATSPERH, EEF1A1P7, LRWD1, CDRT15P1, IRGC,
SPTBN4, CALML6, GPR82, CD244, CYP51A1P2, STAP1, SNRPEP2, PVRIG, ZNF137P, RPL21P40, SUMO1P3, RPL21P10, CELF6, SRP9P1, RPS3AP12, TSNAXIP1, EEF1A1P3, POU5F1P3, LDC1P, STX11, CD1C, PNLDC1, RBPMS2P1, RUBCN, CDK2AP2P2,
DOCK8, PIANP, PPFIBP2, RAC2, ABHD14A-ACY1, POU2F2, KLF14, RPS10P16, ZNF318, GAPDHP65, NRIP2, WAS, RPS15AP32, TUBA3E, SNX18P9, PSMA8, ZNF157, TRIM68, AK4P4, RPL23AP91, RPL30P14, VWCE, KIF4B, SMIM14, RALGPS2,
RPL21P2, RPS15AP38, SEPTIN7P8, TIMD4, ASLP1, TEX29, RPL7P42, TLR4, TPD52, EIF4A1P2, FAM86HP, FAM91A3P, GPR183, NSRP1P1, LRRC37A, DOK3, TUBB2BP1, FGD2, SLC43A2, FGD5P1, LYL1, GNMT, RPS12P26, SASH3, HSD17B6,
RPL31P3, SNURF, EIF4A1P4, RPL12P41, MAP3K9, OMG, MPZ, RPL30P15, BNIP3P9, ZAR1L, FCRL1, RPS5P3, SLC17A9, TOP3BP1, UPK3BP1, PHF21B, CTF2P, CDK5R2, LSP1, EEF1A1P29, HNRNPA3P3, HNRNPA1P56, PTENP1, NACAP8, TUBG1P,
AGAP2, TRDC, PCDHGC3, TDRD15, RPL23AP33, ATF5, GM2A, ITPRIPL1, SLC6A13, DTX2P1, HTR3A, HSD17B14, FAM53B, CTAGE7P, HOXC4, RPL7L1P4, RPL10L, AMY1B, TSLP, RPSAP27, HLA-K, ZNF257, HNRNPCP2, SHISAL2A, RPLP0P7,
RPSAP7, RPSAP61, HCST, CRYBB2, SIPA1L3, PSMC1P2, CD53, NFKBID, EEF1GP4, FCRL4, RPL12P19, COL4A4, IGSF22, DRC11L, FMO4, ADAM19, ZNF141, TIMCCP1, TPM3P6, FCER2, CCDC88B, RPL21P23, RPL5P34, SPDYE21, UQCRFS1P1,
CCR7, PLGLB1, DHDH, CD80, JCHAIN, EEF1A1P36, C10orf143, IL12RB1, CRACR2A, PHKG1, RAB4B, RPS2P55, BICDL1, FAM197Y3, RPL21P11, RPL5P1, CUZD1, RPSAP1, BMP7, RMC1, DAP3P1, CHAD, RLN1, DRC3, TRGV3,
RNGTTP1, TIPE2, HSPA8P5, IGLL5, SUMO2P19, HMGB1P37, ODF1, ENPP4, DNAJC28, NOXRED1, CCHCR1, RRN3P2, MNDA, TCEA1P4, RPS2P52, CSNK1A1P3, ARHGAP4, IKZF1, RPSAP5, HNRNPA1P44, PTP4A2P1, RPL15P1, MYBPC1, TMEM63C, ST14,
ILDR1, NOX3, GSPT2, EEF1A1P12, PTGER4P3, UBA52P7, NPM1P36, RPL7P15, IL2RG, HMGN2P19, RPL21P4, MAPK10, AMY1A, ASB12, SLAIN1, TNFRSF13C, IL17C, SNX10, CNN2P9, GMFG, ZNF563, GNRHR2P1, CORT, HLA-DRB3, SEL1L3,
RPL12P13, DUSP8P5, PLAC8L1, TAGAP, PTK2B, ST6GALNAC4P1, RLN2, NLRC3, WDR17, NACA3P, KCNH8, LPAR5, ALPL, TMSB15B, IDSP1, RPL35P5, GOLGA2P2Y, SPDYE6, CCT8L1P, MPEG1, TMEM86A, RPL21P1, CPLX1, PRR29, IQCN,
ZNF815P, ZACN, P2RY12, GARIN1A, MAP10, SRP68P2, MTCO1P2, CROCCP4, CTSS, KCNH4, GLYATL1, SUPT20HL1, SERTAD4BP, SNX32, ZNF671, MEIG1, RPL23AP6, RAB4B-EGLN2, HNRNPA3P15, TBC1D3C, EEF1GP1, ZNF559-ZNF177, GPR174, YWHAZP4, NCR3,
RPS7P14, FAM81A, MICB, ZNF85, RPL9P28, ANKLE1, RPS4XP13, ZNF653, UBBP5, PHB2P1, IGHG2, RPS24P6, CCM2L, SH3KBP1, ACSF3, CD72, CYP39A1, RPL7P26, ZNF709, CEND1, MYBPC2, KCNE5, ANKRD13A, MTHFR, RPL4P1,
CD180, HSP90AB6P, PRRG2, LEF1, PLEKHG1, PBX4, EIF4BP3, CCT6P2, WNT2, CYP2R1, SETP3, IFI27L2, S1PR2, NLGN3, SPO11, SEPTIN7P5, GUCA1B, CICP17, B3GALT2, FCRL3, RPL12P38, VAV1, LIMD2, PELI1, PPIAP16,
CTBP2P7, SAXO4, UBQLN4P1, IRF5, TDRD6, EEF1A1P16, NT5C1B-RDH14, CERKL, RPS18P9, IGHA2, CDHR3, HNRNPA1P26, LIPE, RABGAP1L, BCL3, SPINK2, CMAHP, RPS15P9, ZSCAN10, VNN2, APBB1IP, ROM1, RPS7P3, EBAG9P1, RPL5P31,
RPL3P12, TCL1B, JDP2, AANAT, RPL10AP5, TRAV41, ZFAND4, NCF1B, TREM1, DDX50P2, GPR75, RPL17P20, RGS1, SNX20, RPL4P6, TULP2, ZSWIM3, RPL21P127, SSX5, CORO7, IL21R, FITM1, CUBNP2, DNASE1L2, CDH12P3,
EIF1P7, TSSC4, TLDC2, IKBKE, SPDYE15, NFKBIZ, IGLC2, CICP18, RPSAP47, GSTM1, IGLV5-52, PCDHGB3, RPL23AP16, ANTXRLP1, RPL14P1, GCM1, CCER2, RPS2P4, HMGN2P40, AMZ2P1, PYHIN1, TSPOAP1, PPIAP15, RPL36AP45, GLRA3,
RPS7P11, RPL23AP97, FXYD1, MYLK2, ZNF296, OR7E16P, RGPD2, FAM186B, EEF1A1P14, HNRNPCP1, AQP4, SNX5P1, BCL7A, KCNA6, EEF1A1P21, SPI1, SYNE1, CYBB, YBX1P10, TESK1, RPS3AP41, EEF1A1P8, PPP1R18, COX20P1, OR6K3,
NUTM2A, RPSAP63, MYADML2, MRPL40P1, MYL2, MYO1H, EXOSC3P1, SLC25A47P1, PFN1P8, PROB1, FAM209A, KYNUP2, HNRNPA1P49, ZC2HC1C, SCNN1B, EMBP1, RPL8P2, LY96, SETBP1, CLEC18C, COXFA4L2, TREML4, RPS4XP11, EIF4A1P10, USP8P1,
SHCBP1L, NPM1P33, CBX3P1, CHI3L2, RPL13AP3, SYNE2, FAM53A, TRIM60P14, AK4P2, NAP1L1P3, RPS27AP1, MTX1LP, ACTBP9, RPL7AP6, OR7E47P, EIF3LP3, NSG1, ATP6V1G2, EIF2S2P3, WNT6, KIRREL2, TRDV3, EEF1A1P9, RPSAP25, TMEM243,
DBF4P1, ALOX5, ZNF486, CDC20P1, HLA-DPA1, SLC25A27, HLA-DQA1, LTO1P1, INSR, PPIAP22, PLCL2, DFFBP1, CYCSP45, NXPH4, APOD, LY75, SPATA32, NT5C1B, GUSBP4, IQSEC3P1, WBP2NL, MS4A1, HNRNPA1P60, CFAP43, RPL35AP,
MARK3P3, MRTFA, CD52, PRAMENP, ELMO1, CNR2, BNIP3P11, KRT18P28, GPR45, MCOLN2, TESPA1, RPL12P26, DOCK2, PCDHGA5, CHRNA10, BLOC1S5-TXNDC5, SERBP1P3, RPL30P5, RPS2P48, MTCO2P22, IGHEP1, CEACAM21, LAX1, HSPA8P11, ABT1P1,
GLYATL1P1, LDHAL6A, RPS17P5, ARHGAP15, RPL10AP6, GRAMD1C, PEBP4, MS4A7, RPL7P44, PNOC, BLK, TBX10, FNDC7, RPL5P12, IGKC, FBXO10, RASSF6, LYPLA2P1, IKZF2, COX8C, RPL27AP5, RPL23AP38, TBC1D3F, IGHG3, RPL7P9,
RPL13AP5, CD38, PSMB11, CCDC39, RPS2P46, MS4A12, BCL11A, OR7E38P, HSPA8P18, YWHAZP3, LIME1, ABI3, TIGD3, HNRNPCP6, SLC5A11, BNIP3P26, WBP1LP2, KRT8P30, RPL19P21, ZNF781, PTPRO, RPL7P60, CD48, RPL21P116, FAUP1,
RPS27P25, PPIAP11, RPL23AP46, PPIAP19, CHIAP1, DUSP26, LRRC18, FAM217A, ACP5, KCTD9P3, RPS5P7, RPL5P8, EIF4BP4, IGHG4, ASPHD2, RPS3AP29, EIF4BP9, CYP4F29P, CCDC88C, CD79B, CARD11, SLC16A6, RPS20P10, RPS19P3, RPL7AP60,
INO80B-WBP1, HLA-DMA, RAPSN, SNX25P1, CYP2D6, RPL27AP, SWAP70, BMF, PCDHGB9P, IGHD, DPF3, MTND4P19, DCAF4L1, CHL1, HNRNPKP4, INPP5D, E2F5, BCAS4, TP63, PAIP1P1, TYW1B, RPL7AP31, TMEM132B, RPSAP3, C9orf72,
BOLA2P2, HMGA1P1, LRCH4, MAFIP, CCDC141, IGLV4-60, UCP2, HCK, LILRB3, HTR3D, RPL37P15, HNRNPABP1, HNRNPA1P51, MME, RPL23AP37, NFATC4, NAPSB, RPL7AP10, GAPDHP74, RPL21P132, UBE2SP2, PCDHGB8P, IFNA20P, ZNF76, PHB1P3,
ZNF630, FRG2, PPIAP33, ZNF730, RPS3AP9, PGBP, HPDL, LRRC46, SLC4A10, HNRNPA1P28, HNRNPA1P59, MSMP, TTC21A, FAM218A, CARMIL2, LTA, PEBP1P1, ATP2A3, MAP1LC3B2, F13A1, RPL21P107, NEURL2, TSPAN33, RPS15AP24, RPL12P6,
RPL5P24, PSME2P2, RPLP2P1, WIPF1, CICP16, RPL17P1, TNF, COL6A4P2, RPL7P1, EFCAB8, MYH11, CORO1A, CICP7, OSTCP1, GUSBP2, FOXD4L3, CNGA4, CCDC62, PATL2, SCN11A, SLC7A3, RPL36AP10, SETP9, PPIAP29, RPL7P47,
OR5B12, TMEM255A, PIK3CG, ASPDH, ESR1, RGPD1, BCL2A1, RPL31P56, CDH12P1, FTLP17, RGS16, GCSAM, NPM1P23, UGT2B17, CYCSP39, UBA52P6, RPSA2, RPL21P50, AKAP13, EEF1A1P11, ZNF209P, NPIPB11, SLC2A5, NPPA, RPL10P1,
UBE2MP1, PGAM2, MINAR1, RPL21P111, PPIAP31, APOBEC3G, KCNK13, RPL31P12, ST13P2, ZNF253, COL4A3, GABRB2, GCNT1, NFATC1, CHTF8P1, CSHL1, RGCC, RSPH6A, FKBP6, CCR9, ZNF681, CLEC2D, ACOT12, RPS10P5, ZNF107,
HORMAD1, RPL9P2, RPS6P8, RPA2P2, UBBP2, SLC49A3, CFAP144P1, CCDC17, EBLN2, MFSD2A, TMEM102, RPL5P29, ANGPTL6, RPL15P18, TRIM62, KRT8P34, SLC9A9, SPDYE2B, GOT2P2, CUX1, HCG4P11, GOLGA6C, STAG3, F8A3, RPS10P18,
NTAN1P2, CBFA2T3, SLC2A6, PCP4L1, IPO7P2, ZSCAN16, ANKRD7, PSMD7P1, CCDC78, HMGB1P4, NCF4, FAM111B, NCF1, PCDHGC5, RDH5, RGS17P1, MLN, RPL21P41, ATF4P4, FRG2EP, IGHG1, PPIAP28, RASA4CP, IGHV3-74, CD28,
RPL37AP1, PEX6, EIF3EP1, PPIAP23, CD19, RAB33A, CABP7, FCRL5, FRG1KP, PHB1P5, PTAFR, BTNL9, RPL17P43, PDCL3P5, RPL12P39, EEPD1, COL11A2, HNRNPA1P2, RPL7P57, SLC25A5P4, TRIM61, PPP1R16B, INCA1, UBE2J1, CXCR4,
ADAMTS7P4, RBM38, UBAP1L, PACSIN1, TOX, GNG2, HMGN1P26, KCNJ1, RASA4DP, BORCS7-ASMT, PMS2P4, CD247, YBX1P2, ZGLP1, RPS15AP11, LHFPL2, BRPF3, BNIP3P41, FDPSP1, EEF1A1P28, MYLIP, NHLH1, EEF1A1P30, GRAPL, ZNF729,
DHFRP1, LAGE3P1, XKR7, SAMSN1, RPL27AP8, ZNF415, MCTP2, POLRMTP1, NFKBIE, NUTM2G, RCAN2, ATP5MC1P4, HSPB9, NEUROG2, ZNF816-ZNF321P, EVI2A, PMS2P5, PKMP5, UQCRHL, MOB2, SLC5A10, CDH12P4, CBX3P4, ZNF547, FAM153CP,
ABCD2, ARPC3P1, CA8, FOXI1, NCR2, HLA-G, RPL3P2, RASGEF1B, VHLL, DDTP1, XRCC6P5, EEF1GP5, PAG1, NOTO, KBTBD8, EEF1B2P6, GABRR2, RPL7AP11, EEF1A1P4, UNC79, GLI1, PRDX2P4, INGX, RPL23AP57, HENMT1,
RPS24P8, BCL2, CENPUP2, GPSM3, RPL23AP61, LY9, RPS20P35, CD27, NPIPB1P, ACTG1P20, DNAJA1P1, MAST3, RPL21P71, ZSCAN18, DNAAF6, GAPDHP64, CNN2P4, RPS3AP49, ZNF804A, RPL7P23, RPL7P10, TUBA3D, KCNC3, HNRNPA1P21, PPIAP3,
RPS15P5, GGNBP1, TLR9, HNRNPA3P5, RPL3P9, ELL3, ITGB7, RASGRP2, SYT17, RPL15P20, PRKACB, SAP18P3, MTMR8, EAF2, HOXA1, EEF1A1P10, EIF5A2P1, RPL5P10, BNIP3P18, RPS18P12, UBBP1, CRYM, MRPS36P1, IGHGP, SH2B2,
PALD1, RPL30P7, KLHL14, RPS3AP25, CCL4, RPL3P3, HNRNPA1P46, ZCCHC7, VILL, PKMP1, RPL21P17, SPMIP6, SNX29P1, RPS27P20, ZFP82, PLXNC1, GPR34, ZCWPW1, RPL37P23, GVQW1, ELF1, SUGT1P3, CTAGE9, CIR1P2, B9D2,
RPS19P1, TPT1P4, CCNHP1, RASA4B, EIF4A1P13, KCNMB2, LDHAP7, OR7E55P, CD22, IGHM, XRCC6P4, TNNT3, HMGN2P18, PCDHGB5, HMGB1P8, EEF1B2P4, CHCHD2P9, FBXO41, ARPC3P2, NR4A3, VTI1BP2, PGDP1, TSSK4, SLC2A3P1, EIF4A1P5,
RPL19P20, RPL32P29, NUTM2E, N4BP3, HMGB1P29, ANP32AP1, TBC1D10C, PHB1P9, RPL7AP66, KCND1, NLRP4, ZCCHC18, ADCY4, RSPH10B2, SCIMP, GCHFR, NLRP6, SH3GL1P3, OAS2, SETP4, KLHL6, TLR7, CLUHP5, RPL21P104, RPL7P24,
LRRN3, PGK1P2, TRAF3IP3, DUXA, RPL37P6, PPIAP9, CCDC146, ABHD17AP5, RPL21P42, GPS2P2, HNRNPA1P55, PLD4, STK24P1, DCAF13P1, WNT10A, RPL7P2, LY75-CD302, EEF1A1P24, CD83, POU5F1P6, ISL2, ARL11, GAPDHP22, ITGA4, FRAT1,
DAPP1, ZNF532, TVP23A, CFAP184, PCNAP1, NLRP7, FABP5P12, CHCHD2P8, TAF4B, RPL23P11, DUSP2, ANKRD33B, ZXDA, RPL13AP25, CCDC187, MS4A4E, NPM1P22, NPIPB7, OR52P1, INTS6L, NPHS1, MSS51, ATP1A3, SEPTIN1, TOR2A,
RPL23AP71, LGALS9, TMEM265, RSPH9, RPL7P4, AVPR2, DHX9P1, HNRNPKP2, MTCO3P44, EIF4BP7, GPR15, PABPC1P4, RPL21P131, INSM2, GPX7, RPSAP46, CXCR5, ENAM, RPL32P33, RPL7AP30, ELOVL4, DAPL1, PDGFD, RPL4P5, RPL7P20,
PFN1P6, TERT, RFPL3S, VN1R83P, FAM167A, MYO9A, DUX4L34, FOXO1, FCRLB, CNGA1, SNAI3, IMPG2, TPT1P3, HMGN2P13, SYTL1, RPL23AP26, RPSAP39, C1QL3, CYP2E1, RPL12P15, KCNA3, ZNF737, RPS3AP39, SETP22, RPL7P6,
YIPF7, ORAI2, FAM149A, STS, CYP2D7, HNRNPA1P70, RPS7P10, PMS2P9, RAET1K, RPL35P1, RPSAP28, RPL31P49, EVI2B, IKZF3, PRR13P5, FABP5P10, HLA-DOA, ADORA2A, CDK3, RPS13P2, RPS27P14, ZNF69, GAPDHP67, RPL30P3, RPL14P3,
H3P6, LYPD6B, ACY3, FCRLA, ELK2BP, RPL30P4, FDXACB1, IGLV6-57, CLEC4A, ST6GAL1, NCKAP1L, MYLK4, DTX1, HIGD1AP18, ZNF608, NRL, MADCAM1, CFL1P6, TCP10L, DMRTC1B, TRIM43CP, ZNF521, SPATA45, CD40, SERPINE3,
EML6, POLR2J2, HMGB1P10, MTCO1P42, MTND4P9, BTG2, RPL18P13, RPL7P51, CBX1P4, DCLRE1CP1, KRR1P1, RPS20P24, RPL13P12, JSRP1, NACAP7, ATP5F1AP2, KCNK12, RPL7P7, SNX18P1Y, SLC25A52, RPL23AP44, ATP6V1G2-DDX39B, SORL1, FBXO43, RPL32P1,
ACAP1, BMPR1AP2, FASLG, RPL7P33, RPL7P37, DMRTC1, ASZ1, XKR6, RPS20P25, FTLP10, CCNB3, CYP2D8P, TMEM163, UQCRBP1, GNGT2, ZMYND10, CICP14, NOS2P2, ARX, LRRC4, RWDD4P1, RPS4XP17, PRR22, ASB14, MAP1LC3C,
IPO8P1, WDR46, TMEM131L, RHOH, CPA2, ESPNL, TBPL2, TSSK6, RPS10P3, CCDC110, SLC38A5, P2RX5, YBX1P6, OR56B2, RPL7P19, HNRNPA3P12, RPL5P18, NPAS1, POLH, REL, RPS20P2, TNRC18P3, GNG3, ANKRD44, NEK8,
EID3, RPL17P45, CRHBP, ANKRD36BP2, ZNF831, HNRNPA1P69, PRADC1P1, PPIAP7, KLHL34, PROX2, MYL11, ZHX2, GAPDHP1, ZNF385B, DNAJC5B, HLA-DOB, H2AZP3, WDFY4, SH3TC1, ACTG1P11, APOL5, HTATSF1P2, RPL10P3, RPS12P23, RPS7P8,
EEIG1, RPSAP14, PPIAL4C, PCDHGB2, SSH2, RELB, TRIM22, CD74, ZNF572, ACTG1P17, SMIM35, RAB39A, RPL23AP59, KCP, RPSAP55, SNX6P1, ADAP2, HSP90AB3P, RPSAP31, NHP2P2, TUBB2B, OR7E158P, CYFIP2, DUX4L9, ESR2,
RPS4XP16, ACTG1P3, RPL7AP8, PGAM1P7, AIM2, CDK14, RPSAP29, CYTIP, FAM9B, NAP1L4P3, TXLNB, GABRB3, CPT1B, HMGB3P22, GAPDHP46, HSP90AA2P, OSTF1P1, DNAJA1P3, GOLGA2P8, LCP1, IGHV5-78, STPG3, FGF9, KRCC1, HAVCR2,
UBA52P3, RPL29P2, TXK, RGS9, RPL13P2, RPL6P30, GAPDHP21, MFNG, PDE1B, BCHE, VN1R82P, RPS18, APOBEC3F, RTKN2, SERPINA9, NPIPB6, IGHA1, HNRNPCP7, RASSF2, PARP4P1, EEF1A1P25, SNX8, PCDHGA6, NRROS, HCG4P5,
GNG7, RPS2P24, NUTM2B, XYLT1, ETS1, SLC46A3, SLC25A41, RPSAP2, CLEC18A, ARL2-SNX15, ZNF723, SP110, ACTG1P2, ZNF90, HNRNPA1P64, CLK2P1, CICP22, ZNF66, HNRNPA1P27, STAC3
